head development
Gallus gallus, Gene Ontology annotations

The biological process whose specific outcome is the progression of a head from an initial condition to its mature state. The head is the anterior-most division of the body.

Identifier: GO:0060322
Parent terms: is a animal gross anatomical part developmental process
Child terms with annotated genes: brain development (219); head morphogenesis (12); face development (14)
Aspect: biological process
Evidence codes: IEA electronic annotation; ISS sequence or structural similarity

Genes annotated directly (2):
- FLRT3 (fibronectin leucine rich transmembrane protein 3): involved in, ISS; IEA
- LHX1 (LIM homeobox 1): involved in, IEA; ISS

Genes annotated directly: involved in, IEA (4):
IL11RA, STRA6, CHD7, CCDC32

Further genes annotated to more specific terms (229):
A0A3Q2U7S5, A0A8V0X2U4, A0A8V0XXN4, A0A8V0XY91, A0A8V0YYM3, A0A8V0ZEX7, A0A8V0ZMJ5, A0A8V0ZUU8, AATK, ABCB6, ADGRG1, AGRN, AGTPBP1, AKIRIN2, AKNA, AMIGO2, AMIGO3, ANAPC7, ANKRD11, APOD, AQP1, ARL13B, ARNT2, ASCL1, ATF2,
ATP6AP2, ATXN1, ATXN1L, BLOC1S2, BLOC1S6, BMP5, BMP7, BPTF, BRINP1, BSX, BTBD3, C21orf91, CBLN1, CCDC141, CCDC85C, CD3E, CDK5R1, CDK5R2, CDK5RAP2, CEND1, CENPF, CHD5, CLN5, CLP1, CNTN1,
CNTN2, CNTNAP2, COL4A1, CRISPLD1, CRISPLD2, CSF1R, CTNNA2, CTNNB1, CTNS, CXCR4, DAB2IP, DCT, DHX37, DISC1, DIXDC1, DLL1, DRAXIN, DSCAML1, EFHC1, EFNA5, EN1, EOMES, EP300, EPHA5, EPHA7,
ERBB4, EURL, FABP7, FAIM2, FAT4, FEZF1, FEZF2, FGF13, FGF2, FOXB1, FOXJ1, FOXP2, FYN, FZD4, GIT1, GPR158, GRHL2, GRID2, GSX1, HESX1, HOOK3, HSD17B7, HSPA5, HSPG2, HTR6,
INHBA, KCNA1, KCNE1, KDM2B, KDM4B, KIF14, LAMB1, LHX6, LHX8, LMX1A, LOC101748577, LOC107049953, LOC107050335, LOC107056377, LOC112532885, LRP6, LRRK2, MACO1, MACROH2A2, MEIS1, MEIS2, METTL14, MPP5, MSX1, NARS,
NAV2, NCAPG2, NEUROD1, NEUROD2, NEUROG2, NFIB, NIPBL, NIPBLZ, NOG, NPY, NR3C1, NRCAM, NRG1, NRP1, NRP2, NTRK2, OPHN1, OTX1, P79775, PAFAH1B1, PAX6, PBX4, PCDH18, PCM1, PHACTR1,
PHOX2B, PLCB1, PLXNA4, PLXNB2, POU3F1, POU3F2, POU3F3, POU3F4, PPT1, PRDM13, PRICKLE1, PROX1, PTCH1, PTF1A, PTN, QARS, RAB18, RAC1, RAPGEF2, RARA, RELN, ROBO1, ROGDI, RTN1, SALL1,
SALL3, SALL4, SCT, SEMA3E, SEZ6L, SHH, SIN3A, SIX3, SLC1A1, SLC23A1, SLC6A17, SLC6A4, SLIT2, SMC4, SMO, SOX1, SOX11, SOX12, SOX14, SOX2, SOX21, SOX3, SOX6, SPATA5, SRGAP2,
SUN1, SUN2, TBC1D23, TBR1, TGFB2, TGFB3, TGFBR2, TOX, TRNP1, TTBK2, TUBGCP2, UFC1, UFM1, UGP2, UQCRQ, UTP3, VAX1, VPS51, WHRN, WLS, WNT11, WNT2, WNT7B, WNT9B, ZIC1,
ZIC3, ZMIZ1, ZNF335, ZNF365
